Disease: Water Intoxication
Species: Homo sapiens
Database: Rat Genome Database disease ontology annotations
Description: A condition resulting from the excessive retention of water with sodium depletion.
Identifier: DOID:9005289
Parent terms: is a Poisoning; is a Water-Electrolyte Imbalance
Evidence codes: EXP inferred from experiment

Genes annotated directly (2):
- OXT (oxytocin/neurophysin I prepropeptide): EXP from CTD PMID:292422
- UTS2 (urotensin 2): EXP from CTD PMID:16160878
